GO term: methyl accepting chemotaxis protein complex
Species: Escherichia coli K-12
Database: Gene Ontology annotations
Description: A transmembrane protein complex that consists of multiple methyl-accepting chemoreceptor protein subunits, a histidine kinase and a connector protein and which functions in the regulation of flagellar rotary motor activity in response to an external chemical stimulus.
Identifier: GO:0098561
Parent terms: is a protein-containing complex
Aspect: cellular component
Evidence codes: IBA biological aspect of ancestor; IDA direct assay; IMP mutant phenotype

Genes annotated directly (7):
- cheR (chemotaxis protein methyltransferase): part of, IDA PMID:18931127; IBA
- tar (methyl-accepting chemotaxis protein Tar): part of, IMP PMID:15916610; IDA PMID:18931127
- tsr (methyl-accepting chemotaxis protein Tsr): part of, IMP PMID:18931127
- trg (methyl-accepting chemotaxis protein Trg): part of, IMP PMID:15916610
- CheA(L): part of, IDA PMID:21606342
- cheW (chemotaxis protein CheW): part of, IDA PMID:15916610; IDA PMID:18931127; IDA PMID:21606342; IBA
- cheZ (chemotaxis protein CheZ): part of, IDA PMID:18931127
